Fetal Heart
Homo sapiens, Harmonizome dataset Roadmap Epigenomics Cell and Tissue DNA Methylation Profiles

Set type: cell type or tissue
Association: gene-cell type or tissue associations by differential methylation of gene across cell types and tissues
Measurement: DNA methylation by bisulfite sequencing, MeDIP-seq, or MRE-seq

High dna methylation (327):
AFMID, URI1, MAGEB3, PSMA3-AS1, POM121, RUFY3, SLC71A3P, ADAM2, CCDC125, GCSH, PRSS53, MYADML, RGS12, ASH1L, LINC00571, CLVS2, MDGA2, NPR2, PLEKHG2, CMTM4, FKBP9, SPCS1, IFNAR1, HELB, SYNPO2,
SPSB1, SMAP1, CHRM4, LINC00210, AEBP2, MIR4648, LCLAT1, KMT2E, CBFB, LOC284009, FGFR2, ARHGEF26-AS1, LOC100128682, CRKL, GPR137C, GCKR, CTSD, FLT1, GALNT9, E4F1, MGAT1, GIPR, KLHL18, PLS3, DNAI1,
PUDP, MAP3K7, CNOT2, CSGALNACT1, RAB40AL, PDE1C, CHEK2, WDSUB1, ARMH4, RPA3, KSR2, RCC1, JAM2, DNASE1L3, TGFB1, CDH4, ANP32A, EIF2AK1, WHR1, RANBP1, LOC339622, PRMT7, RAB40A, ZNF429, CCZ1,
MCUB, NLK, RNF145, OGFOD3, ASB13, IREB2, OSBPL10, OVOL3, NUP205, BPIFB3, LINC00942, RNU5F-1, EXD2, ATF2, FSTL5, RACK1, ARHGEF3, NQO1, IL1RAPL1, SHROOM3, USP20, DCT, ALG2, TAMM41, ITSN2,
NT5DC4, TXNRD2, ABCA2, ATAD2, FMN1, ATP6V1G2-DDX39B, DDX39B, PTPRC, TFDP2, ZNF582, PPIE, MED22, ACBD5, VPS53, PAF1, LEF1, PTPRQ, TRIM3, CXADR, FRAS1, MICU1, RBM12B, DPF1, TOP3A, INKA2,
MIR1225, TRIM24, ITFG2, KPNA1, ZFP91-CNTF, CDH12, AHSG, ZFP91, TRAPPC10, CLTRN, CNST, HNF4G, IFFO2, PRDM4, RSU1, RALGDS, ERG, ST3GAL5, CREBRF, TRAF3, YBX3, LOC100128076, TRDMT1, GDF10, AACS,
CCDC63, SLC2A13, PANX2, ASIC4, UHMK1, ADGRD1, CLSTN1, FFAR1, OLFML2B, IGSF23, SAXO4, WDR53, DGCR2, CPLANE2, GK, TRARG1, RFC2, POLR3F, PSMD7, UBR1, SECISBP2, LARP7, SYT12, FNBP1, SLC4A1AP,
AP1G1, CHFR, LRRC43, SLC16A6, MIR320A, GALNTL5, KIF13B, MYMK, FSIP1, FAM47C, PABPC1P2, PRRC2A, SLC25A48, SELENOO, H1-6, HPS4, CRACD, SLC25A33, RAD51D, USP37, CCDC97, AKAP13, SMOC2, CISD2, SNRK-AS1,
TCTN2, ZNF703, CRB2, ZC2HC1B, SMCO2, PODXL2, LOXHD1, PLEKHA5, CTNNA3, RFX1, COG4, HECW1, VIL1, ANGEL2, CLIC2, CEP41, ZNF558, SLC39A3, GRIN2B, PCDH9, SASH3, IL37, CSF1, ZFAND3, FOXF1,
RGPD8, GJD3, CLDN6, CLMN, TGIF1, LOC340357, PROS1, PM20D2, TBC1D2B, PIP5K1C, TAOK2, RBM15B, CCDC126, MBOAT2, ACSF3, PLOD2, ZNF610, SRGAP2, CXCR2, RGL2, LINC00885, NDOR1, GRID1, WASF3, TIGAR,
LRRC4C, DAG1, ALDH3A1, MTMR7, TOGARAM1, TKT, OGDHL, EPB41L5, UBA6, EPHB6, PELO, TICAM1, ITGA1, AKR1C4, DNAH8, GGH, MRPL42, XAB2, CCDC66, SFSWAP, SYNE2, TAF5, SYNRG, TMEM183A, LRP6,
UBE2T, MTMR10, LINC00616, SLC67A1-AS, VPS13B, ART1, EMG1, ZNF319, SIGLEC1, CCNB3, METTL25B, CACNA2D3, ARRDC3-AS1, TREH, COMMD7, TJP3, PTER, FOXRED2, CYP4F8, TPSG1, EIF4A3, BASP1P1, TMEM64, CLBA1, BRAT1,
CLK3, CEP57, ABHD2, MLEC, MAPRE1, NWD1, SLC7A4, CRADD, HBG2, LINC00929, P2RX6, OTOGL, POP1, ACSM1, EFR3A, HYAL3, TRIM56, DKFZP434A062, NUDT14, DOK5, ESPNL, MTG1, TASOR, MIER3, DET1,
LYN, LDB1

Low dna methylation (549):
TCF4, LHFPL2, PTMA, CAPN9, SYT15, LRRC10, NOVA1, MTUS2-AS1, USP27X-DT, ME3, RNASEH2B, DHX57, RNASEH2B-AS1, TPM1, SNX12, LINC00869, ZSWIM6, EIF5A, ALMS1, SRGAP2B, DNAL4, LINC00623, AP5Z1, S1PR1, LINC00636,
C14orf180, TMEM127, KAT2A, NFE2, FLNA, CTIF, LRRFIP1, RRAD, FLJ40194, SLC10A4, SPAG9, CFAP184, MYADM, TAX1BP3, HSPB7, PLCB4, TMIGD2, BAIAP2-DT, ARPP21, CTR9, SLC35A4, MFHAS1, SH2B2, H2BP1, ARL3,
FXYD1, SMPX, TSPAN9, FLRT2, ANKRD13B, CD320, PDX1, RAMP2-AS1, SERPINB5, CLOCK, SEC31B, FJX1, OBSCN-AS1, HSD17B10, FHL2, GLMN, RPAP2, USP22, PNMA5, MIR1-1HG, ZNF837, APH1B, SRF, APOA1, RASSF5,
MROH7, PCBP2, PAK1, OTX2-AS1, ACTN4, FLVCR2, ATAD2B, PHOX2A, FAT1, MAFK, KANK4, PLAGL2, OSBPL2, ZNF552, LGALS3, BCDIN3D, MYLK3, NTHL1, MAP4K2, XIRP1, LIPC, CD83, TBCC, EXOC2, NDST3,
E2F4, NEIL2, SEPTIN2, RCSD1, USP2, KMT5B, AGTRAP, COX7A1, FABP6, GATA6, ZFY, PCDH17, CAVIN1, RNF207, RETREG3, TUBG1, ZNF441, SNAI3-AS1, TACC2, ADRA2A, CCNL1, IFRD2, SLC17A6, LSMEM2, TNR,
GMIP, CHMP2B, ECHS1, SIX5, ZNF320, MYZAP, PTDSS2, GCOM1, NEXMIF, KCNH1, MYO3A, C11orf87, MYH7, RBM38, TACR3, ENTPD5, DDX24, PALM2AKAP2, ZNF726, MIR548I4, DNAJC28, C1QTNF4, SNX20, SPIN2B, CHRFAM7A,
RAB38, PACSIN3, SLC35B4, SEC24B-AS1, PTPA, PRUNE1, NAA40, SVOPL, CACNG6, HK1, SH3BP4, TLCD4-RWDD3, HASPIN, EPHX2, KRTAP10-8, CHADL, NUTM2G, ZNF470, ANKRD31, GIPC3, SHB, PAXBP1, DCAF12L1, MTA1, NCAPH2,
MYO7A, SCG2, SLC18A2, GADD45A, ZNF559-ZNF177, RGS3, ABR, MARK4, CENPB, LOC100128593, JAZF1, KIF16B, THTPA, WNT10A, RFT1, ZFHX2, ZNF681, EFCAB6, PAIP1, THBS4, CALD1, STARD7, PHOSPHO1, CERS4, C1QTNF1-AS1,
TLN2, GPR12, ZNF788P, SCO2, AADACL4, LOC730102, PCGF5, RPGR, GALNT10, RAD21L1, SAP30L-AS1, CTRB1, CCNYL1, MYOZ1, PIP4K2A, PRKG2, PJA1, PLP2, CNTNAP2, APBB1IP, MLIP, LOC388692, SCN10A, RPL5, PIWIL1,
ADORA2B, FAIM, GABARAPL2, SCGB1B2P, SLC4A3, MYORG, ABI3, HOXD13, ZNF24, FAM218A, EXOSC10, FUT2, MAP3K5, EXT1, PLEKHG5, SLC6A4, ENO1, PABPC4L, ZMYND11, PTP4A3, TMEM51, DNAJC15, GBP6, ANKRD34C, TRAC,
FBXL12, RTKN, AMOTL2, GATA1, COL18A1, ASPRV1, ERAS, SNX18, ASB2, SLC6A15, GDF2, MYL3, CDC42EP3, OPN3, TMEM91, TPM2, KRT28, SERPINE2, GLIS3-AS1, PM20D1, RNF208, AGBL1, NCR1, CRYZ, CENPVL1,
DSCAM, CIB1, PLAG1, ARMCX3, BLTP1, ASIC2, NMRAL1, GHSR, ABLIM3, ABCD1, GDPGP1, FAM171A1, DELE1, MTMR8, APOD, MIR3183, UCK1, SP2, SBSPON, GNA11, COL6A5, USP18, AGO1, EIF2AK4, PRRT4,
MLST8, PCDHB8, ECEL1P2, CCDC171, SETBP1, ST8SIA2, SGK2, MIR503HG, TAFAZZIN, PRAF2, TPTE2P1, FAM78B, GLUD1P3, SOX3, PLPPR2, BSG, A1BG-AS1, SYNGR2, CACNA1C, ZNF182, MB, RPLP0P2, ARID1B, APPL1, PLEK2,
TRAPPC14, PDIA4, EZH2, TMEM223, KLK15, LOC440028, SBF2-AS1, ACCS, THRA, SLC14A2, RPS27A, OVOL1, CENPQ, MRPL21, CAT, SCAND2P, PRDX1, CASZ1, ZNF454, MYCN, OAZ2, LY75, LY75-CD302, ASF1B, ZNF728,
MARCKS, STX10, LAG3, SLC30A3, ZC3H3, CBX7, TRAF1, NECTIN4, USP3-AS1, LAMP2, SPESP1, ANKRD26, CATSPER2, MIR718, CTU1, MAP3K20, CIMAP2, IGLON5, SMIM10L2B, IQCJ-SCHIP1, CALHM3, NDUFB11, MIR22HG, ANKFY1, COL18A1-AS2,
MRPS22, ABCA4, FLJ37035, LINC03040, ALPL, NRIP3, RAB37, SAT1, DYNLT1, TBC1D3P2, FZD8, ZBTB8B, RPUSD1, APLP2, GPRASP2, POLR1B, IFI6, BCKDK, LANCL2, KCNE1, TACSTD2, PNPLA2, PMS2P2, CYTH3, TANC1,
MAN2B1, FOXN3, RNLS, NDUFS7, TDRD6, GJC2, AMMECR1, JHY, CPLX4, DOCK8-AS1, SSX2IP, LPAR5, TRA, TRD, CCDC39, RGCC, UBL4A, SPEF1, GLB1L2, NUTM2F, YJU2B, SLC6A5, SCHIP1, PCSK1N, IL15RA,
CYP19A1, MAPK11, LOC100129518, KRT7, SLC6A11, CNIH3, NHLRC1, AMMECR1L, FCHO1, SEMA4C, RING1, UBE2V1, CKLF, BOP1, EMILIN2, ASCL1, NR0B1, NECAB2, ZBED3-AS1, ARL8A, SEL1L2, BICC1, LINC02897, ZNF790, PACSIN1,
ZNF407, CDC73, IGFBP5, PBLD, FMO9P, COQ8A, TAF7L, C1QL3, ELP1, HIPK3, SLITRK5, HDGF, STOM, SCML2, TMEM61, EDA, ELK1, GABBR1, FAHD1, SSX4B, GLUD2, MSL2, ITPRIPL2, LCN1, BBS1,
CADM1, MMP15, GPC3, ANO4, KLF8, ZNF177, COX6A2, HHIPL2, ACVRL1, KPNB1, TMEM238, ARRDC4, KRT39, SLC28A1, MIR574, HHATL, IBA57, ZNF823, TNFRSF18, ARHGAP22, M1AP, SLC60A1, CEP170B, COX17, MXRA7,
POPDC2, SLC22A14, TIE1, GUCY2D, PLPPR1, LINC00469, GATA4, ZNF318, PPTC7, FOXB2, LOC730668, CACNA1F, LCK, CNP, LOC100126784, KCNN1, TBCK, EVC, LOC399715, AIMP2, SLC25A23, FAM99A, OTUD3, NEFL, LMAN1,
ZNF20, DDX27, PIN4, IZUMO2, TTC7B, LOC284395, GLIPR1L2, CCDC17, GPR107, UBE3B, MBOAT1, SAXO1, POMP, SIRAL2, SMIM19, EBAG9, NT5C1B, UBE2DNL, SMTN, LOC145837, TCEA3, ZNF135, HMBOX1, KRT18P55
